# sphingosine metabolic process (GO:0006670)

Organism: Mus musculus
Source: miEAA, GO Annotations indirect mature

microRNAs (31):
mmu-miR-129-1-3p mmu-miR-129-2-3p mmu-miR-129-5p mmu-miR-149-5p mmu-miR-16-5p mmu-miR-17-5p mmu-miR-181a-5p mmu-miR-181b-5p mmu-miR-181c-5p mmu-miR-181d-5p mmu-miR-183-5p mmu-miR-1896 mmu-miR-1953 mmu-miR-1955-3p mmu-miR-19b-3p mmu-miR-26a-5p mmu-miR-297a-5p mmu-miR-3064-5p mmu-miR-3065-5p mmu-miR-3085-3p mmu-miR-3087-3p mmu-miR-3100-5p mmu-miR-335-3p mmu-miR-340-5p mmu-miR-3470b
mmu-miR-34b-5p mmu-miR-450b-3p mmu-miR-5101 mmu-miR-582-5p mmu-miR-709 mmu-miR-758-3p
